# chemical compound accumulation: decreased (polysaccharide)

Organism: Saccharomyces cerevisiae S288C
Source: Saccharomyces Genome Database phenotype annotations

Genes whose perturbation gives this phenotype (1):
- ATG22 (Atg22p): null, classical genetics PMID:31890026

Parent terms: is a chemical compound accumulation: decreased
